# type II interferon-mediated signaling pathway (GO:0060333)

Organism: Mus musculus
Source: miEAA, GO Annotations indirect mature

microRNAs (32):
mmu-miR-130b-3p, mmu-miR-3082-3p, mmu-miR-3102-3p, mmu-miR-125a-5p, mmu-miR-301a-3p, mmu-miR-146a-5p, mmu-miR-351-5p, mmu-miR-375-3p, mmu-miR-128-3p, mmu-miR-466n-3p, mmu-miR-138-5p, mmu-miR-30e-5p, mmu-miR-669m-3p, mmu-miR-1894-5p, mmu-miR-466e-3p, mmu-miR-297b-3p, mmu-miR-709, mmu-miR-467g, mmu-miR-669f-3p, mmu-miR-3089-5p, mmu-miR-1195, mmu-miR-3473d, mmu-miR-674-5p, mmu-miR-5135, mmu-miR-875-5p,
mmu-miR-466d-3p, mmu-miR-19b-3p, mmu-miR-125b-5p, mmu-miR-466a-3p, mmu-miR-130a-3p, mmu-miR-505-5p, mmu-miR-23a-3p
